# protein phosphatase 1 binding

Organism: Homo sapiens
Source: Harmonizome dataset GO Molecular Function Annotations 2023
Set type: molecular function
Association: gene-molecular function associations from curated gene annotations
Measurement: association by literature curation

Interacting selectively and non-covalently with the enzyme protein phosphatase 1. (Gene Ontology, GO_0008157)

Genes (18):
AKAP11, DYNLT4, KCNQ1, LILRB1, LILRB2, PHACTR4, PPP1R11, PPP1R15A, PPP1R3A, PPP1R3B, PPP1R3C, PPP1R3D, PPP1R3E, PPP1R3F, PPP1R3G, PPP1R9B, SH3RF2, SHOC2

Link: http://amigo.geneontology.org/amigo/term/GO:0008157
